Synaptic term: RNA polyadenylation at postsynapse
Species: Homo sapiens
Database: SynGO expert annotations, shown on human orthologs
Identifier: GO:0140235
Parent terms: under metabolism

Genes annotated directly (1):
- TENT2 (terminal nucleotidyltransferase 2): (Cultured neurons, Antibody, Fluorescence in situ hybridization) PMID 22727665
